transitionlike
Homo sapiens, Harmonizome dataset GeneRIF Biological Term Annotations

Set type: biological term
Association: gene-biological term associations from literature-supported statements describing functions of genes
Measurement: association by literature curation

Genes (9):
- AFAP1L2 (actin filament associated protein 1 like 2)
- CMTM8 (CKLF like MARVEL transmembrane domain containing 8)
- CTNND1 (catenin delta 1)
- F3 (coagulation factor III, tissue factor)
- HIF1A (hypoxia inducible factor 1 subunit alpha)
- MIR21 (microRNA 21)
- MUC1 (mucin 1, cell surface associated)
- S100A4 (S100 calcium binding protein A4)
- TGFB1 (transforming growth factor beta 1)
